GO term: inositol hexakisphosphate kinase activity
Species: Sus scrofa
Database: Gene Ontology annotations
Description: Catalysis of the reaction: ATP + 1D-myo-inositol hexakisphosphate = ADP + diphospho-1D-myo-inositol-pentakisphosphate. The isomeric configuration of diphospho-1D-myo-inositol-pentakisphosphate (PP-IP5) is unknown.
Identifier: GO:0000828
Synonyms: IP6 kinase
Parent terms: is a phosphotransferase activity, phosphate group as acceptor; is a inositol phosphate kinase activity
Child terms with annotated genes: inositol hexakisphosphate 6-kinase activity (1); inositol hexakisphosphate 5-kinase activity (1); inositol hexakisphosphate 1-kinase activity (2)
Aspect: molecular function
Evidence codes: IBA biological aspect of ancestor; IEA electronic annotation

Genes annotated directly (3):
- A0A5G2QKY7: enables, IBA
- ITPKA (inositol-trisphosphate 3-kinase A): enables, IBA
- ITPKC (inositol-trisphosphate 3-kinase C): enables, IBA

Genes annotated directly: enables, IBA; IEA (5):
- PPIP5K2 (diphosphoinositol pentakisphosphate kinase 2)
- IP6K1 (inositol hexakisphosphate kinase 1)
- PPIP5K1 (diphosphoinositol pentakisphosphate kinase 1)
- IP6K2 (inositol hexakisphosphate kinase 2)
- IP6K3 (inositol hexakisphosphate kinase 3)
